Organism: Homo sapiens
Source: ChEA3 tissue library, breast
Content: genes co-expressed with the factor in samples of this tissue

Co-expressed genes (300):
PIGQ, CACFD1, PAK4, PLEKHH3, FASN, RAB40C, RNF31, WDR24, ZNF213, CAMSAP3, CRIP2, ROGDI, RUSF1, CISH, FAAH, GAA, SIX5, MED25, ANAPC2, IRX3, BRF1, PPP1R37, FAM234A, NUMA1, ZBTB7B,
CLCN7, INTS1, ZNF205, TELO2, TNRC18, AMDHD2, ZNF467, PRXL2B, ZC3H3, SLC2A4RG, REPIN1, TSC2, RAB11FIP3, PTOV1, WDR6, RHOT2, NECTIN2, NOXA1, SSH3, POLRMT, P4HTM, ZNF865, FASTK, AP1G2, METTL25B,
IRX5, SLC26A1, BCAM, ATP13A2, RABEP2, ARHGEF16, PPP1R16A, RHBDF1, SCAMP4, PLXNB2, DMPK, MAPT, IRF2BP1, TJP3, ZNF768, SCAF1, CTBP1, PACS2, ADGRL1, NPDC1, WBP1, IFT140, NHSL3, E4F1, LRCH4,
TBC1D10B, ATP13A1, FZR1, FIZ1, DDR1, LZTS2, PIP5K1C, SNAPC4, SH3GLB2, RHPN1, PWWP2B, ACAP3, CNKSR1, PFKL, ZER1, CPTP, SAMD10, FBXL19, RARA, FAAP100, FKBP8, AGRN, SGSM2, PRR36, OBSL1,
SGSM3, HDAC10, ARVCF, CERS4, SLC49A3, SYNE4, CDAN1, WDR90, ZNF444, KDM4B, IDUA, B4GALNT4, SPDEF, CEP170B, FBXW4, NEURL4, TRAPPC14, TOM1L2, SCRN2, LMF1, DGKZ, DGKQ, SPPL2B, APBB3, GPAA1,
BTBD2, TP53I11, EPS8L1, DPP7, RBBP8NL, TMC4, INPPL1, TMEM259, SCAP, SPATA2L, CCDC106, MGRN1, UBALD1, PGAP6, UNC93B1, RAI1, GRAMD1A, RTN4RL1, SHARPIN, AC138969.4, KCNJ11, SGSH, ZFTRAF1, LTBP3, MAP3K11,
NME3, PRSS8, LMTK3, MTA1, SLC38A10, SLC4A2, ABCD1, EHMT2, CIC, OGFR, LAMA5, DNASE1L2, ZNF316, SBNO2, MXD4, ENKD1, PPP6R2, IGSF8, GORASP1, ELMO3, ABCA2, SLC67A1, TNK2, UNC45A, CAPN10,
ZBTB48, MIB2, GHDC, GLIS2, FCSK, WFS1, LMF2, ZBTB22, PRR12, SIGIRR, BCL3, C1orf159, MYL5, NFATC4, RNPEPL1, PTPN23, RFNG, PPAN-P2RY11, ARFGAP1, SLC12A9, PROB1, TUBGCP6, ARMC5, LRRC56, PRSS22,
TSPAN15, CPLX1, DTX3, PARP10, FBXW5, TLE2, TAF1C, HSF4, RTEL1-TNFRSF6B, SRMS, LRP3, DRC4, MED16, TP53I13, SLC25A10, REEP6, HPN, FHIP2B, LRRN2, MZF1, PICK1, AC005077.14, RING1, ARHGAP33, SHC2,
WASH2P, PNKP, CAPN15, JUP, PLXNB1, RABL6, PIDD1, SYMPK, TBC1D9B, TAF6, NAA60, LRRC45, LAMB2, PKD1P6, DUSP8, USP20, PKD1, GRK2, HID1, SLC25A29, SACK1E, TECPR1, D2HGDH, HMG20B, ZNF837,
NCKAP5L, STK11, KRABD3, RP11-1212A22.1, ZNF628, CFAP410, ADAMTS13, HSF1, STRN4, CUL7, ABCA3, TEAD3, CTDSP1, ATG4B, CHKB-CPT1B, AL049829.1, POR, FBXO46, VPS9D1, CELSR1, HDHD3, MROH1, RBCK1, PILRB, TLE5,
ZNF282, SLC22A17, CNNM3, RHOB, SLC75A1, BBS1, IL17RC, TMEM129, NUCB1, WDTC1, CHTF18, TCEA2, C4B, MAP1S, TMEM25, GAK, TMEM150A, TRPM4, RGL2, ZNF646, EPN1, USP19, CYP2G1P, EML3, MAU2

Transcription factor: SREBF1 (sterol regulatory element binding transcription factor 1)
